Factor: BigH1 (Histone H1 variant BigH1)
Organism: Drosophila melanogaster
Source: GTRD 18.06
Method: at least one ChIP-seq meta-cluster of the factor in the promoter, -1000 to +100 bp from the transcription start site

Bound genes (50):
alpha-Man-IIb, Ars2, asRNA:CR44035, asRNA:CR46066, baf, BigH1, CG12607, CG12818, CG17754, CG17929, CG31999, CG32645, CG32795, CG33268, CG34031, CG3687, CG42597, CG45546, CG6184, CG7065, CG7367, CG7786, CG9316, CG9380, CG9458,
CG9903, CR31700, eloF, FBgn0051235, ft, Gpo3, Gr59c, Ir11a, LManIV, lncRNA:CR43805, lncRNA:CR44111, lncRNA:CR44517, lncRNA:CR45551, lncRNA:CR45739, lncRNA:CR45790, lobo, Nepl4, nonA-l, NTPase, ort, p53, pan, Rad17, w, wdb
